microRNA set: Runx2
Species: Mus musculus
Database: miEAA, miRTarBase mature

microRNAs (13):
- mmu-miR-129-5p
- mmu-miR-133a-3p
- mmu-miR-204-5p
- mmu-miR-211-5p
- mmu-miR-23a-3p
- mmu-miR-27a-3p
- mmu-miR-2861
- mmu-miR-3082-3p
- mmu-miR-338-3p
- mmu-miR-34c-5p
- mmu-miR-455-3p
- mmu-miR-467g
- mmu-miR-5101
